Set: tfs
Species: Homo sapiens
Database: Harmonizome dataset GeneRIF Biological Term Annotations
Set type: biological term
Association: gene-biological term associations from literature-supported statements describing functions of genes
Measurement: association by literature curation

Genes (19):
- DMPK (DM1 protein kinase)
- NFKB1 (nuclear factor kappa B subunit 1)
- FOXP1 (forkhead box P1)
- ITGA5 (integrin subunit alpha 5)
- CCR5 (C-C motif chemokine receptor 5)
- MUC16 (mucin 16, cell surface associated)
- DNMT3B (DNA methyltransferase 3 beta)
- MIR145 (microRNA 145)
- TRAF1 (TNF receptor associated factor 1)
- FOXP4 (forkhead box P4)
- SP1 (Sp1 transcription factor)
- FOXC1 (forkhead box C1)
- JUN (Jun proto-oncogene, AP-1 transcription factor subunit)
- NOTCH1 (notch receptor 1)
- DNMT3L (DNA methyltransferase 3 like)
- NFIC (nuclear factor I C)
- FOXO1 (forkhead box O1)
- RELA (RELA proto-oncogene, NF-kB subunit)
- FOXC2 (forkhead box C2)
